Organism: Homo sapiens
Source: Enrichr library lncHUB lncRNA Co-Expression
Set type: genes whose expression correlates most with the named gene across public RNA-seq samples
Resource: https://amp.pharm.mssm.edu/lnchub/

Genes (100):
AARSD1 ATP5ME ATRIP B3GAT3 BNIP1 BRICD5 C12orf57 C20orf96 CCDC106 CCDC74B CDPF1 CIAO3 COQ7 DALRD3 DHPS EARS2 ECI1 EDF1 ELP6 EMC9 ENDOG ENDOV FMC1 GATD3B GCAT
GFER H2AC18 H2AC19 HAGHL HEMK2 HEXIM2 HMG20B HSPA1A HSPA1B HSPA1L HSPA6 IFT43 INO80B-WBP1 KATNAL2 KDM4B KLHDC9 LAMTOR2 LENG1 LRRC27 LRTOMT MBLAC1 METTL25B MGMT MRM3 MRPL24
MRPL41 MRPL55 MRPS21 MRPS26 MTERF2 MYL5 NAT14 NDUFA2 NDUFB10 NDUFV3 NME3 NPRL2 NSMCE1 NUBP2 P2RY11 PAGR1 PET100 PMVK PNKP PPCDC PPOX PTGES3L-AARSD1 PTOV1 RBFA RMND5B
RPL17-C18orf32 SETMAR SMIM11 SMIM11B SNRNP25 SPATA24 SPOUT1 SRRM5 STKLD1 SUGP1 TEX264 TIMM13 TUT1 TXNL4A UQCC6 WBP1 WDR83 YBEY ZFAND2A ZFTRAF1 ZNF446 ZNF48 ZNF500 ZNF625 ZNF839

Gene set: PARD6G-AS1
